RLF (RLF zinc finger)
Homo sapiens, ChEA3, ARCHS4 co-expression library

Content: the 300 genes whose expression follows the factor's most closely across public RNA-seq samples

Co-expressed genes (300):
CAP1, ZNF292, JMJD1C, CHD1, RLIM, UBR5, AFF4, BCLAF1, KDM3A, ZNF644, NUFIP2, SERF2, NKTR, ZBTB21, RANBP2, SMG1, BTAF1, ALMS1, HERC1, CHD2, SCAF8, PPP1R15B, HIVEP1, CEP170, KMT2C,
WDR26, BIRC6, ZNF451, RB1CC1, MED13, PCM1, ATAD2B, PFN1, COL9A2, KDM5B, SMG1P2, SMG1P1, ATP11B, SDE2, GPBP1, JMY, MAPK6, ZNF267, RGPD8, KMT2E, POLR2L, DDX6, BACH1, CTDSPL2, RNF169,
TPR, GNAI3, FOXJ3, ZNF460, SPAG9, SMG1P3, RBM15, DDX3X, MARCHF7, CCNT1, CD151, BRWD1, CFL1, ZDBF2, PHIP, NIPBL, RSRC2, HELZ, CYB5R3, CAPNS1, VPS13B, ZBTB11, PDK1, USP34, SF3B1,
RGPD6, TET3, RAB1B, POLR2E, GPATCH2L, BANF1, WSB1, NUP153, ARFGEF1, NUP58, AHCTF1, EDF1, TCERG1, MGA, BAZ1A, ARL5B, MED13L, DMXL2, DMXL1, EPC1, CCNT2, UBN2, RIF1, TAX1BP3, UBE2D3,
CLK1, FUBP1, TASOR, ZBTB10, TRIP12, NDUFA11, KAT6A, RGPD5, GPX4, CEP192, SBNO1, USP15, PANK3, NUCB1, SLC4A7, PPT1, LTN1, MFSD2A, GADD45GIP1, SETX, TUT7, ATP5MF, PLCG2, UBR4, MAPK8,
RNMT, TNKS, SUCO, OSBPL8, CEP85L, TRAPPC1, MT-CO3, BLTP1, CHML, ARID4B, RC3H1, ZNF654, PELI1, ZMPSTE24, ERBIN, RALGAPA1, FRYL, TAOK1, PJA2, GIPC1, ADAM17, SPEN, NHERF2, REL, FEM1C,
ASH1L, NFAT5, ZNF518B, AGTPBP1, TUT4, KDM5A, DDX5, UQCR11, BMP8B, COX6B1, SPTY2D1, CSRNP1, NME2, G3BP2, ZNF770, ELOB, ZNF207, ZNF254, NDUFA13, PARK7, XRN1, RESF1, SMCHD1, TRPM7, H3-3B,
PGAP1, N4BP2, BLOC1S1, KLHL11, P4HA1, DCP1A, FKBP1A, TRIM36, ZDHHC17, RAB8B, ECHS1, PKN2, SFPQ, MYO1C, USP47, SETD2, RIMBP3C, PRDM2, RNF38, FNBP1L, TET2, KDM7A, MARCHF6, WDFY3, ZBTB43,
PRDX5, NDUFAF3, WDR48, MT-ATP6, ZBTB37, TIPARP, RORA, MGAT4B, OAZ1, TLK2, ARL6IP4, MRPL12, TMF1, COX8A, TIMM13, KLHL24, DDX3Y, RGPD1, MACF1, ATP5MC1, EP300, PTPA, RGPD2, CLASP2, ARPC1B,
ZNF358, MORC3, ZNF91, KLHL15, EXOC8, BRWD3, BCAP31, MTATP6P1, CORO1B, MT-ND1, OSER1, CTDNEP1, ZNF708, RNF111, SLC71A1, AURKAIP1, WAPL, SNX13, RHOH, EDRF1, RPS15, TLE5, ARHGAP5, ZC3H11A, AP2S1,
ELF2, DYRK1A, UBXN7, MRPL51, TNFAIP3, APAF1, BDP1, RHOC, PCNX1, EIF2AK3, PNKD, USP9X, ARID2, TTC3, CAPN1, HECTD1, UBC, RAB11B, RRAS, OGA, TNKS2, PSMC5, REV3L, ECH1, BLTP3B,
CDIPT, OST4, PHB1, SCAF11, PRR14L, RSBN1, TP53BP2, USP24, USP37, BOD1L1, RBM27, WRN, COX5B, DOP1A, SRM, CSNK1G1, CUL5, TIGD1, LYST, DUSP10, HNRNPU, CDK17, SLC25A6, ZZZ3, EPN1
